GO term: regulatory ncRNA-mediated heterochromatin formation
Species: Rattus norvegicus
Database: Gene Ontology annotations
Description: A heterochromatin formation-based gene silencing process mediated by a regulatory non-coding RNA molecule that occur before the beginning of trancription.
Identifier: GO:0031048
Synonyms: ncRNA-mediated heterochromatin formation; RNA interference-like chromatin silencing; RNA-dependent heterochromatin formation; RNA-mediated chromatin silencing; RNA-mediated transcriptional silencing; RNAi-directed chromatin silencing
Parent terms: is a regulatory ncRNA-mediated gene silencing; is a heterochromatin formation
Child terms with annotated genes: piRNA-mediated heterochromatin formation (19); siRNA-mediated heterochromatin formation (1)
Aspect: biological process
Evidence codes: IBA biological aspect of ancestor; IEA electronic annotation; ISO sequence orthology

Genes annotated directly (7):
- Arb2a (ARB2 cotranscriptional regulator A): involved in, IBA
- Dnmt3a (DNA methyltransferase 3 alpha): involved in, IEA; ISO
- Ezh2 (enhancer of zeste 2 polycomb repressive complex 2 subunit): involved in, IEA; ISO
- Hnrnpk (heterogeneous nuclear ribonucleoprotein K): involved in, ISO
- Hnrnpu (heterogeneous nuclear ribonucleoprotein U): involved in, ISO
- Spen (spen family transcriptional repressor): involved in, IEA; ISO
- Znfx1 (zinc finger, NFX1-type containing 1): involved in, IBA

Further genes annotated to more specific terms (19):
C1h19orf84, Ddx4, Dnmt3b, Dnmt3c, Dnmt3l, Fkbp6, Mael, Mov10l1, Piwil1, Piwil2, Piwil4, Spin1, Spocd1, Tdrd1, Tdrd12, Tdrd3, Tdrd5, Tdrd9, Tex15
